Organism: Aspergillus nidulans FGSC A4
Source: Gene Ontology annotations
Aspect: cellular component
Further genes annotated only to more specific terms: 367
Evidence codes: IEA electronic annotation

Genes annotated directly (1):
- ANIA_06077 (complex I 24 kDa subunit family protein): located in, IEA

GO term: organelle envelope
A double membrane structure enclosing an organelle, including two lipid bilayers and the region between them. In some cases, an organelle envelope may have more than two membranes.
Identifier: GO:0031967
Parent terms: is a cellular anatomical structure; part of membrane-bounded organelle; part of intracellular organelle
Child terms with annotated genes: nuclear envelope (75); mitochondrial envelope (293); organelle inner membrane (195); organelle outer membrane (57); organelle envelope lumen (34)
